# sema3f

Organism: Homo sapiens
Source: Harmonizome dataset GeneRIF Biological Term Annotations
Set type: biological term
Association: gene-biological term associations from literature-supported statements describing functions of genes
Measurement: association by literature curation

sema domain, immunoglobulin domain (Ig), short basic domain, secreted, (semaphorin) 3F. The semaphorins are a family of proteins that are involved in signaling. All the family members have a secretion signal, a 500-amino acid sema domain, and 16 conserved cysteine residues (Kolodkin et al., 1993 [PubMed 8269517]). Sequence comparisons have grouped the secreted semaphorins into 3 general classes, all of which also have an immunoglobulin domain. The semaphorin III family, consisting of human semaphorin III (SEMA3A; MIM 603961), chicken collapsin, and mouse semaphorins A, D, and E, all have a basic domain at the C terminus. Chicken collapsin contributes to path finding by axons during development by inhibiting extension of growth cones (Luo et al., 1993 [PubMed 8402908]) through an interaction with a collapsin response mediator protein of relative molecular mass 62K (CRMP62) (Goshima et al., 1995 [PubMed 7637782]), a putative homolog of an axonal guidance associated UNC33 gene product (MIM 601168). SEMA3F is a secreted member of the semaphorin III family.[supplied by OMIM, Mar 2008] (NCBI Entrez Gene Database, 6405)

Genes (11):
PCSK2, ZEB1, ID2, SEMA3A, LAMA3, RORA, NF2, NRP1, CLEC16A, RAC1, SEMA3F
